Organism: Homo sapiens
Source: Harmonizome dataset HMDB Metabolites of Enzymes
Set type: metabolite
Association: protein-metabolite associations by manual literature curation
Measurement: association by literature curation

Genes (34):
- CETP (cholesteryl ester transfer protein)
- PNPLA4 (patatin like domain 4, phospholipase and triacylglycerol lipase)
- APOC3 (apolipoprotein C3)
- APOE (apolipoprotein E)
- APOB (apolipoprotein B)
- PNLIPRP2 (pancreatic lipase related protein 2 (gene/pseudogene))
- MOGAT1 (monoacylglycerol O-acyltransferase 1)
- LIPG (lipase G, endothelial type)
- PNPLA3 (patatin like domain 3, 1-acylglycerol-3-phosphate O-acyltransferase)
- PNLIP (pancreatic lipase)
- MOGAT2 (monoacylglycerol O-acyltransferase 2)
- LIPE (lipase E, hormone sensitive type)
- PNLIPRP1 (pancreatic lipase related protein 1)
- P4HB (prolyl 4-hydroxylase subunit beta)
- APOA1 (apolipoprotein A1)
- APOA5 (apolipoprotein A5)
- CPT1B (carnitine palmitoyltransferase 1B)
- SLC27A1 (solute carrier family 27 member 1)
- CEL (carboxyl ester lipase)
- MOGAT3 (monoacylglycerol O-acyltransferase 3)
- APOA4 (apolipoprotein A4)
- LIPF (lipase F, gastric type)
- CPT2 (carnitine palmitoyltransferase 2)
- DGAT1 (diacylglycerol O-acyltransferase 1)
- CD36 (CD36 molecule (CD36 blood group))
- MGLL (monoglyceride lipase)
- LIPC (lipase C, hepatic type)
- LIPA (lipase A, lysosomal acid type)
- MTTP (microsomal triglyceride transfer protein)
- PLB1 (phospholipase B1)
- LPL (lipoprotein lipase)
- CES1 (carboxylesterase 1)
- DGAT2 (diacylglycerol O-acyltransferase 2)
- CPT1A (carnitine palmitoyltransferase 1A)

Gene list: TG(18:0/22:6(4Z,7Z,10Z,13Z,16Z,19Z)/20:4(8Z,11Z,14Z,17Z))
Link: http://www.hmdb.ca/metabolites/HMDB45446
